Organism: Candida albicans SC5314
Source: Gene Ontology annotations
Aspect: biological process
Evidence codes: IBA biological aspect of ancestor

Genes annotated directly: involved in, IBA (12):
- SUA71 (transcription factor TFIIB)
- SUA72 (Sua72p)
- CAALFM_C503830CA (chromatin modification protein)
- TAF12L
- NCB2 (negative cofactor 2 transcription regulator complex subunit)
- TOA2 (transcription initiation factor IIA subunit gamma)
- TAF145 (Taf145p)
- TAF60 (Taf60p)
- TAF12
- CAALFM_C303930WA (uncharacterized protein)
- TAF19 (Taf19p)
- CAALFM_C202500WA (TATA-binding protein-associated factor TAF7)

GO term: RNA polymerase II preinitiation complex assembly
The formation of a large multiprotein-DNA complex that self-assembles on gene promoter through the sequential recruitment of the general initiation factors that compose the preinitiation complex (PIC) (which may include TFIIA, TFIIB, TFIID, TFIIE, TFIIF, and TFIIH complexes). The PIC engages RNA polymerase II on its DNA template strand and sparks polymerization of the first few RNA nucleotides of the nascent transcript, of which 8 are base-paired with the DNA template within a DNA bubble. PIC assembly may result in a pause step, which marks the end of the PIC assembly and may be followed by promoter clearance (exact synonym: promoter escape). For RNA polymerase II PIC assembly is preceded by the formation of a nucleosome-free region that allows the transcription machinery to access the promoter DNA.
Identifier: GO:0051123
Synonyms: RNA polymerase II transcription PIC biosynthesis; RNA polymerase II transcription PIC formation; RNA polymerase II transcriptional preinitiation complex assembly; RNA polymerase II transcriptional preinitiation complex formation
Parent terms: is a transcription preinitiation complex assembly; part of transcription initiation at RNA polymerase II promoter
